Structure: metacorpus
Species: Caenorhabditis elegans
Database: Alliance of Genome Resources curated wild-type expression
Description: posterior segment of pharyngeal corpus.
Identifier: WBbt:0003711
Parent terms: is a pharyngeal segment; part of corpus
Child terms with annotated genes: MC neuron (32); I2 neuron (47); I1 neuron (46); MI neuron (38); NSM (77); mc1 (16); pm4 (44); pm1 (18); M3 neuron (40); M4 neuron (50); I3 neuron (35)

Genes expressed here (17):
- snpc-1.3 (SNAPc (Small Nuclear RNA Activating Complex) homolog): (Nematoda Life Stage, in situ reporter) PMID:17244357
- grd-13 (GRounDhog (hedgehog-like family)): (Nematoda Life Stage, in situ reporter) PMID:17076889
- ent-2 (Equilibrative nucleoside transporter 3): (Nematoda Life Stage, in situ reporter) PMID:15371014
- gon-14 (HAT C-terminal dimerization domain-containing protein): (Nematoda Life Stage, in situ reporter) PMID:15133127
- ncx-8 (Sodium/calcium exchanger membrane region domain-containing protein): (Nematoda Life Stage, in situ reporter) PMID:23893482
- nasp-1 (Protein NASP homolog 1): (Nematoda Life Stage, in situ reporter) PMID:23918784
- nhr-63 (Nuclear Hormone Receptor family): (Nematoda Life Stage, in situ reporter) PMID:17244357
- rib-1 (Exostosin-1 homolog): (3-fold embryo Ce, in situ reporter) PMID:28068429; (adult Ce, in situ reporter) PMID:28068429; 3 more
- mrpl-44 (Large ribosomal subunit protein mL44): (Nematoda Life Stage, in situ reporter) PMID:21611156
- pha-2 (Homeobox protein HEX homolog pha-2): (Nematoda Life Stage, in situ reporter) PMID:15282157
- F44A2.5 (MIF4G domain-containing protein): (Nematoda Life Stage, in situ reporter) PMID:21611156
- glt-4 (Amino acid transporter;Putative sodium-dependent excitatory amino acid transporter glt-4): (Nematoda Life Stage, in situ reporter) PMID:17681948
- cyp-33E2 (CYtochrome P450 family): (Nematoda Life Stage, in situ reporter) PMID:21309752
- ent-1 (Equilibrative nucleoside transporter 3): (Nematoda Life Stage, in situ reporter) PMID:15371014
- ncx-2 (Calx-beta domain-containing protein;Sodium/calcium exchanger membrane region domain-containing protein): (Nematoda Life Stage, in situ reporter) PMID:23893482
- F08B12.4 (uncharacterized protein): (larva Ce, in situ reporter) PMID:20226563; (adult Ce, in situ reporter) PMID:20226563; 1 more
- chs-2 (Chitin synthase chs-2;chitin synthase): (Nematoda Life Stage, in situ reporter) PMID:11589574

Further genes annotated to more specific terms (213):
abcf-3, acc-1, ace-2, ace-3, ace-4, aho-3, ahr-1, alr-1, anmt-2, aqp-5, avr-15, bas-1, C10C6.7, C32F10.8, cam-1, cat-1, cat-4, cbs-1, cdh-10, ced-3, ceh-100, ceh-14, ceh-18, ceh-19, ceh-2,
ceh-21, ceh-22, ceh-28, ceh-30, ceh-32, ceh-34, ceh-38, ceh-39, ceh-41, ceh-44, ceh-45, ceh-48, ceh-54, ceh-58, ceh-7, ceh-74, ceh-79, ceh-82, ceh-88, ceh-89, cho-1, ckr-1, cysl-1, daf-12, dbl-1,
del-3, del-7, des-2, dkf-1, dkf-2, dop-3, dop-4, dop-5, dyn-1, eat-2, eat-20, eat-4, eat-5, egl-17, egl-18, egl-19, egl-36, egl-46, exc-7, F01F1.2, F41C3.8, F54C9.7, fax-1, flp-13, flp-15,
flp-18, flp-2, flp-21, flp-34, flp-4, flp-5, flp-6, frpr-4, frpr-7, gar-3, gcn-1, gfi-1, glc-2, glc-3, glr-7, glr-8, gly-11, goa-1, gpa-1, gpa-16, gpa-18, gpla-1, gur-3, his-9, hlh-14,
hlh-29, hlh-3, hst-3.1, idpp-15, ilys-1, ins-1, ins-10, inx-1, inx-10, inx-11, inx-19, inx-20, inx-3, inx-5, inx-6, inx-7, inx-8, inx-9, irx-1, itr-1, K05B2.2, lam-3, let-60, lev-11, lgc-38,
lin-41, lite-1, mgl-1, mgl-2, mgl-3, mig-10, mnm-2, mod-5, mpz-1, myo-2, myrf-1, nas-15, nas-3, ncam-1, ncs-1, nfi-1, nhr-1, nlp-13, nlp-18, nlp-19, nlp-3, nlp-8, npr-1, npr-19, npr-22,
npr-6, nsy-7, ntc-1, ntr-1, odr-1, ooc-5, pax-1, pdfr-1, pezo-1, pfk-1.1, plr-1, pnc-1, prdx-2, pros-1, ptps-1, qdpr-1, rga-3, ric-19, rict-1, rig-1, rig-3, rig-5, rig-6, sams-5, sap-49,
scd-2, ser-2, ser-4, ser-7, slo-1, smf-2, smoc-1, sng-1, spp-12, sptf-3, srab-4, srb-16, sri-18, srx-22, sulp-3, sup-37, syg-1, tba-2, tbx-2, ten-1, tmc-1, tph-1, trh-1, trhr-1, tsp-17,
ttx-3, twk-46, tyra-2, unc-103, unc-17, unc-32, unc-47, unc-7, unc-8, unc-86, unc-9, zag-1, zfh-2
